Organism: Schizosaccharomyces pombe
Source: Gene Ontology annotations
Aspect: biological process
Evidence codes: IC inferred by curator

Genes annotated directly (1):
- ado1: involved in, IC

GO term: adenosine salvage
Any process that generates adenosine, adenine riboside, from derivatives of it without de novo synthesis.
Identifier: GO:0006169
Parent terms: is a purine ribonucleoside salvage; is a adenosine biosynthetic process
